GO term: positive regulation of peptidyl-tyrosine phosphorylation
Species: Sus scrofa
Database: Gene Ontology annotations
Description: Any process that activates or increases the frequency, rate or extent of the phosphorylation of peptidyl-tyrosine.
Identifier: GO:0050731
Synonyms: up regulation of peptidyl-tyrosine phosphorylation; up-regulation of peptidyl-tyrosine phosphorylation; upregulation of peptidyl-tyrosine phosphorylation
Parent terms: is a positive regulation of protein phosphorylation; is a regulation of peptidyl-tyrosine phosphorylation
Regulates: positively regulates peptidyl-tyrosine phosphorylation
Child terms with annotated genes: positive regulation of tyrosine phosphorylation of STAT protein (1); positive regulation of protein tyrosine kinase activity (2)
Aspect: biological process
Evidence codes: ISS sequence or structural similarity

Genes annotated directly (1):
- IL15 (interleukin 15): involved in, ISS

Further genes annotated to more specific terms (3):
TRPV4 JAK2 CASS4
